tRNA (uracil(54)-C5)-methyltransferase activity, S-adenosyl methionine-dependent
Mus musculus, Gene Ontology annotations

Catalysis of the reaction: S-adenosyl-L-methionine + uridine54 in tRNA = 5-methyluridine54 in tRNA + H+ + S-adenosyl-L-homocysteine.

Identifier: GO:0030697
Synonyms: S-adenosyl methionine-dependent tRNA (m5U54) methyltransferase activity; S-adenosylmethionine-dependent tRNA (m5U54) methyltransferase activity; tRNA (uracil(54)-C(5))-methyltransferase activity, S-adenosyl methionine-dependent
Parent terms: is a S-adenosylmethionine-dependent methyltransferase activity; is a tRNA (uridine) methyltransferase activity
Aspect: molecular function
Evidence codes: IDA direct assay; IEA electronic annotation; ISO sequence orthology; ISS sequence or structural similarity

Genes annotated directly (2):
- Trmt2a (TRM2 tRNA methyltransferase 2A): enables, IEA; ISS; ISO
- Trmt2b (TRM2 tRNA methyltransferase 2B): enables, IDA PMID:31736397; IEA; ISO
